Lipomatosis, Multiple Symmetrical
Homo sapiens, DisGeNET, all sources

UMLS: C0023804
Class: Neoplastic Process

Score 0.3 or more (1):
- MFN2 (mitofusin 2)

Score below 0.1, mostly text-mined (27):
- PTEN (phosphatase and tensin homolog)
- PIK3CA (phosphatidylinositol-4,5-bisphosphate 3-kinase catalytic subunit alpha)
- UCP1 (uncoupling protein 1)
- CEL (carboxyl ester lipase)
- ADRB3 (adrenoceptor beta 3)
- BCL2 (BCL2 apoptosis regulator)
- TSPO (translocator protein)
- FOS (Fos proto-oncogene, AP-1 transcription factor subunit)
- MTOR (mechanistic target of rapamycin kinase)
- KRAS (KRas proto-oncogene, GTPase)
- LIPE (lipase E, hormone sensitive type)
- MEN1 (menin 1)
- ABCB1 (ATP binding cassette subfamily B member 1)
- PIK3CB (phosphatidylinositol-4,5-bisphosphate 3-kinase catalytic subunit beta)
- PIK3CD (phosphatidylinositol-4,5-bisphosphate 3-kinase catalytic subunit delta)
- PIK3CG (phosphatidylinositol-4,5-bisphosphate 3-kinase catalytic subunit gamma)
- MAPK3 (mitogen-activated protein kinase 3)
- RPS27A (ribosomal protein S27a)
- HNF1B (HNF1 homeobox B)
- UBC (ubiquitin C)
- HMGA2 (high mobility group AT-hook 2)
- PNPLA6 (patatin like domain 6, lysophospholipase)
- TBC1D9 (TBC1 domain family member 9)
- TBL1XR1 (TBL1X/Y related 1)
- CAPSL (calcyphosine like)
- MIR125A (microRNA 125a)
- MIR483 (microRNA 483)
